Organism: Homo sapiens
Source: miEAA, TransmiR Transcription factors precursor

microRNAs (824):
hsa-mir-4756, hsa-mir-146b, hsa-mir-873, hsa-mir-644a, hsa-mir-4285, hsa-mir-3939, hsa-mir-4709, hsa-mir-143, hsa-mir-6802, hsa-mir-25, hsa-mir-4453, hsa-mir-5009, hsa-mir-34a, hsa-mir-9898, hsa-mir-1268b, hsa-mir-5680, hsa-mir-1302-3, hsa-mir-6838, hsa-mir-3972, hsa-mir-4687, hsa-mir-7109, hsa-mir-4672, hsa-mir-4444-1, hsa-mir-6124, hsa-mir-199b,
hsa-mir-4676, hsa-mir-6790, hsa-mir-3688-2, hsa-mir-7110, hsa-mir-6885, hsa-mir-6796, hsa-mir-4779, hsa-mir-3618, hsa-mir-1302-10, hsa-mir-3661, hsa-mir-4771-2, hsa-mir-4803, hsa-mir-664a, hsa-mir-548e, hsa-mir-6809, hsa-mir-338, hsa-mir-6752, hsa-mir-7-1, hsa-mir-1250, hsa-mir-3202-1, hsa-mir-1289-1, hsa-mir-4785, hsa-mir-6862-2, hsa-mir-6717, hsa-mir-4427,
hsa-mir-6840, hsa-let-7i, hsa-mir-6891, hsa-mir-340, hsa-mir-3657, hsa-mir-548l, hsa-mir-4681, hsa-mir-4647, hsa-mir-4804, hsa-mir-4754, hsa-mir-6767, hsa-mir-4762, hsa-mir-4686, hsa-mir-1914, hsa-mir-6857, hsa-mir-4489, hsa-mir-22, hsa-mir-4320, hsa-mir-4315-2, hsa-mir-1184-2, hsa-mir-6889, hsa-mir-4310, hsa-mir-4260, hsa-mir-20a, hsa-mir-4751,
hsa-mir-4658, hsa-mir-766, hsa-mir-6836, hsa-mir-4633, hsa-mir-3938, hsa-mir-6832, hsa-mir-635, hsa-mir-550a-1, hsa-mir-1183, hsa-mir-708, hsa-mir-7113, hsa-mir-4669, hsa-mir-19b-2, hsa-mir-4764, hsa-mir-3152, hsa-mir-3663, hsa-mir-761, hsa-mir-2909, hsa-mir-3085, hsa-mir-3131, hsa-mir-1233-2, hsa-mir-378j, hsa-mir-15a, hsa-mir-6799, hsa-mir-20b,
hsa-mir-922, hsa-mir-12121, hsa-mir-2278, hsa-mir-643, hsa-mir-591, hsa-mir-6875, hsa-mir-659, hsa-mir-548al, hsa-mir-7846, hsa-mir-6888, hsa-mir-153-1, hsa-mir-12124, hsa-mir-6860, hsa-mir-10392, hsa-mir-124-3, hsa-mir-941-1, hsa-mir-3178, hsa-mir-584, hsa-mir-182, hsa-mir-6514, hsa-mir-92b, hsa-mir-6731, hsa-mir-3134, hsa-mir-1302-9, hsa-mir-99a,
hsa-mir-409, hsa-mir-19a, hsa-mir-4515, hsa-mir-4722, hsa-mir-6797, hsa-mir-658, hsa-mir-1281, hsa-mir-7976, hsa-mir-7847, hsa-mir-647, hsa-mir-1272, hsa-mir-5006, hsa-mir-1227, hsa-mir-4657, hsa-mir-6728, hsa-mir-4473, hsa-mir-28, hsa-mir-5684, hsa-mir-4637, hsa-mir-196b, hsa-mir-3615, hsa-mir-6741, hsa-mir-3648-2, hsa-mir-365a, hsa-mir-940,
hsa-mir-4425, hsa-mir-1205, hsa-mir-5001, hsa-mir-4632, hsa-mir-663a, hsa-mir-3613, hsa-mir-7703, hsa-mir-568, hsa-mir-3620, hsa-mir-30c-1, hsa-mir-6740, hsa-mir-3163, hsa-mir-1287, hsa-mir-548o-2, hsa-mir-6779, hsa-mir-3650, hsa-mir-7112, hsa-mir-92a-2, hsa-mir-3973, hsa-mir-3692, hsa-mir-1538, hsa-mir-1290, hsa-mir-6785, hsa-mir-4726, hsa-mir-3662,
hsa-mir-652, hsa-mir-1843, hsa-mir-98, hsa-mir-8059, hsa-mir-597, hsa-mir-6738, hsa-mir-23b, hsa-mir-548z, hsa-mir-1909, hsa-mir-4306, hsa-mir-4701, hsa-mir-5003, hsa-mir-4685, hsa-mir-6753, hsa-mir-6504, hsa-mir-6780b, hsa-mir-4514, hsa-mir-6829, hsa-mir-4729, hsa-mir-8075, hsa-mir-7108, hsa-mir-3605, hsa-mir-670, hsa-mir-29c, hsa-mir-9-3,
hsa-mir-593, hsa-mir-4744, hsa-mir-548aq, hsa-mir-6831, hsa-mir-618, hsa-mir-4525, hsa-mir-4499, hsa-mir-4522, hsa-mir-4520-1, hsa-mir-3150a, hsa-mir-3942, hsa-mir-151a, hsa-mir-4728, hsa-mir-6736, hsa-mir-639, hsa-mir-5704, hsa-mir-6789, hsa-mir-3128, hsa-mir-3646, hsa-let-7e, hsa-mir-6862-1, hsa-mir-548h-3, hsa-mir-6770-3, hsa-mir-6827, hsa-mir-550b-1,
hsa-mir-4256, hsa-mir-6825, hsa-mir-6876, hsa-mir-191, hsa-mir-6732, hsa-mir-3909, hsa-mir-588, hsa-mir-31, hsa-mir-92a-1, hsa-mir-3684, hsa-mir-4479, hsa-mir-4741, hsa-mir-378a, hsa-mir-6849, hsa-mir-3173, hsa-mir-4644, hsa-mir-3619, hsa-mir-429, hsa-mir-6759, hsa-mir-570, hsa-mir-96, hsa-mir-6817, hsa-mir-4503, hsa-mir-4294, hsa-mir-3191,
hsa-mir-1207, hsa-mir-6509, hsa-mir-4257, hsa-mir-3139, hsa-mir-661, hsa-mir-765, hsa-mir-3165, hsa-let-7a-1, hsa-mir-4688, hsa-mir-6811, hsa-mir-6807, hsa-mir-1199, hsa-mir-3944, hsa-mir-621, hsa-mir-4769, hsa-mir-1184-3, hsa-mir-9986, hsa-mir-4774, hsa-mir-3162, hsa-mir-210, hsa-mir-612, hsa-mir-3926-1, hsa-mir-4467, hsa-mir-7161, hsa-mir-7155,
hsa-mir-3917, hsa-mir-6787, hsa-mir-6828, hsa-mir-6853, hsa-mir-125a, hsa-mir-548u, hsa-mir-199a-1, hsa-mir-1913, hsa-mir-181a-2, hsa-mir-6861, hsa-mir-6125, hsa-mir-4315-1, hsa-mir-18a, hsa-mir-6772, hsa-mir-363, hsa-mir-6769a, hsa-mir-2355, hsa-mir-1180, hsa-mir-1255b-2, hsa-mir-3691, hsa-mir-4450, hsa-mir-6800, hsa-mir-2467, hsa-mir-4298, hsa-mir-6081,
hsa-mir-6735, hsa-mir-4761, hsa-mir-548v, hsa-mir-3170, hsa-mir-8072, hsa-mir-590, hsa-mir-1285-1, hsa-mir-6090, hsa-mir-7152, hsa-mir-7844, hsa-mir-3153, hsa-mir-938, hsa-mir-6808, hsa-mir-4786, hsa-mir-320a, hsa-mir-12118, hsa-mir-548d-1, hsa-mir-4638, hsa-mir-5193, hsa-mir-548i-4, hsa-mir-1291, hsa-mir-6866, hsa-mir-6529, hsa-mir-548ar, hsa-mir-5700,
hsa-mir-6794, hsa-mir-6820, hsa-mir-4474, hsa-mir-6837, hsa-mir-3188, hsa-mir-1236, hsa-mir-6859-1, hsa-mir-542, hsa-mir-944, hsa-mir-33a, hsa-mir-130a, hsa-mir-4802, hsa-mir-625, hsa-mir-933, hsa-mir-558, hsa-mir-140, hsa-mir-1908, hsa-mir-6715a, hsa-mir-6786, hsa-mir-627, hsa-mir-6132, hsa-mir-6893, hsa-mir-1910, hsa-mir-877, hsa-mir-1343,
hsa-mir-106a, hsa-mir-369, hsa-mir-6852, hsa-mir-12127, hsa-mir-7845, hsa-mir-3154, hsa-mir-544b, hsa-mir-6821, hsa-mir-6766, hsa-mir-106b, hsa-mir-4649, hsa-mir-141, hsa-mir-6870, hsa-mir-5091, hsa-mir-5047, hsa-mir-4668, hsa-mir-629, hsa-mir-4322, hsa-mir-4513, hsa-mir-4642, hsa-mir-4470, hsa-mir-4497, hsa-mir-4775, hsa-mir-548as, hsa-mir-6801,
hsa-mir-4492, hsa-mir-3174, hsa-mir-412, hsa-mir-6798, hsa-mir-6511a-1, hsa-mir-6830, hsa-mir-335, hsa-mir-425, hsa-mir-7150, hsa-mir-1184-1, hsa-mir-130b, hsa-mir-4723, hsa-mir-657, hsa-mir-4530, hsa-mir-1825, hsa-mir-575, hsa-mir-24-1, hsa-mir-1302-2, hsa-mir-3116-1, hsa-mir-6739, hsa-mir-3129, hsa-mir-137, hsa-mir-219a-1, hsa-mir-3935, hsa-mir-4724,
hsa-mir-3914-2, hsa-mir-342, hsa-mir-4263, hsa-mir-4660, hsa-mir-377, hsa-mir-4653, hsa-mir-7974, hsa-mir-19b-1, hsa-mir-4784, hsa-mir-26b, hsa-mir-3121, hsa-mir-4758, hsa-mir-1233-1, hsa-mir-4714, hsa-mir-3621, hsa-mir-6079, hsa-mir-941-4, hsa-mir-410, hsa-mir-7978, hsa-mir-3658, hsa-mir-3183, hsa-mir-3922, hsa-mir-8086, hsa-mir-450a-1, hsa-mir-4472-2,
hsa-mir-10396a, hsa-mir-6848, hsa-mir-1228, hsa-mir-17, hsa-mir-4730, hsa-mir-645, hsa-mir-93, hsa-mir-3140, hsa-mir-664b, hsa-mir-6751, hsa-mir-1182, hsa-mir-125b-2, hsa-mir-6858, hsa-mir-6863, hsa-mir-4526, hsa-mir-7851, hsa-mir-6859-3, hsa-mir-6734, hsa-mir-6719, hsa-mir-617, hsa-mir-4733, hsa-mir-1915, hsa-mir-3133, hsa-mir-5587, hsa-mir-6770-1,
hsa-mir-4504, hsa-mir-499a, hsa-mir-3167, hsa-mir-6720, hsa-mir-12114, hsa-mir-1284, hsa-mir-611, hsa-mir-6804, hsa-mir-4755, hsa-mir-4640, hsa-mir-450a-2, hsa-mir-4485, hsa-mir-887, hsa-mir-641, hsa-mir-95, hsa-mir-5572, hsa-mir-941-5, hsa-mir-1296, hsa-mir-3622a, hsa-mir-550a-3, hsa-mir-4289, hsa-mir-876, hsa-mir-4750, hsa-mir-619, hsa-mir-4735,
hsa-mir-4308, hsa-mir-193a, hsa-mir-214, hsa-mir-8073, hsa-mir-10394, hsa-mir-7706, hsa-mir-4440, hsa-mir-23a, hsa-mir-3941, hsa-mir-4505, hsa-mir-6815, hsa-mir-939, hsa-mir-449b, hsa-mir-7705, hsa-mir-3960, hsa-mir-4757, hsa-mir-4651, hsa-mir-6757, hsa-mir-12129, hsa-mir-4743, hsa-mir-1302-11, hsa-mir-5697, hsa-mir-548s, hsa-mir-6869, hsa-mir-4736,
hsa-mir-4708, hsa-mir-548ax, hsa-mir-2276, hsa-mir-3155a, hsa-mir-4469, hsa-mir-579, hsa-mir-345, hsa-mir-6890, hsa-mir-1204, hsa-mir-7975, hsa-mir-339, hsa-mir-12132, hsa-mir-198, hsa-mir-4512, hsa-mir-4646, hsa-mir-3137, hsa-mir-149, hsa-mir-3649, hsa-mir-6810, hsa-mir-4441, hsa-mir-6882, hsa-mir-6782, hsa-mir-553, hsa-mir-548ah, hsa-mir-5579,
hsa-mir-6812, hsa-mir-4721, hsa-mir-4800, hsa-mir-582, hsa-mir-3175, hsa-mir-4451, hsa-mir-6778, hsa-mir-1301, hsa-mir-211, hsa-mir-3197, hsa-mir-4648, hsa-mir-3678, hsa-mir-3659, hsa-mir-200c, hsa-mir-6165, hsa-mir-4511, hsa-mir-5094, hsa-mir-1178, hsa-mir-32, hsa-mir-1231, hsa-mir-885, hsa-mir-11401, hsa-mir-6756, hsa-mir-3176, hsa-mir-604,
hsa-mir-18b, hsa-mir-6513, hsa-mir-8063, hsa-mir-12116, hsa-mir-4523, hsa-mir-550a-2, hsa-mir-3665, hsa-mir-9851, hsa-mir-555, hsa-mir-8067, hsa-mir-6749, hsa-mir-6846, hsa-mir-5706, hsa-mir-6512, hsa-mir-3921, hsa-mir-609, hsa-mir-3680-2, hsa-mir-6743, hsa-mir-1293, hsa-mir-4734, hsa-mir-2277, hsa-mir-6730, hsa-mir-199a-2, hsa-mir-12135, hsa-mir-3202-2,
hsa-mir-6745, hsa-mir-6777, hsa-mir-3135a, hsa-mir-12115, hsa-mir-10397, hsa-mir-8057, hsa-mir-449a, hsa-mir-181b-2, hsa-mir-24-2, hsa-mir-4482, hsa-mir-6816, hsa-mir-2682, hsa-mir-4671, hsa-mir-6746, hsa-mir-1278, hsa-mir-3138, hsa-mir-492, hsa-mir-5190, hsa-mir-5687, hsa-mir-6780a, hsa-mir-10395, hsa-mir-378d-2, hsa-mir-4442, hsa-mir-5188, hsa-mir-571,
hsa-mir-5008, hsa-mir-6824, hsa-mir-5585, hsa-mir-6737, hsa-mir-3609, hsa-mir-4748, hsa-mir-1248, hsa-mir-3115, hsa-mir-4520-2, hsa-mir-623, hsa-mir-4661, hsa-mir-5189, hsa-mir-301b, hsa-mir-3177, hsa-mir-7973-2, hsa-mir-21, hsa-let-7c, hsa-mir-148b, hsa-mir-4329, hsa-let-7f-2, hsa-mir-1302-4, hsa-mir-4707, hsa-mir-4639, hsa-mir-6726, hsa-mir-6887,
hsa-mir-3074, hsa-mir-4498, hsa-mir-3125, hsa-mir-4500, hsa-mir-6784, hsa-mir-548aa-2, hsa-mir-6783, hsa-mir-4740, hsa-mir-601, hsa-mir-4738, hsa-mir-3159, hsa-mir-5787, hsa-mir-4673, hsa-mir-4691, hsa-mir-103a-1, hsa-mir-218-2, hsa-mir-942, hsa-mir-12136, hsa-mir-6762, hsa-mir-4311, hsa-mir-3666, hsa-mir-6892, hsa-mir-5703, hsa-mir-564, hsa-mir-760,
hsa-mir-6510, hsa-mir-941-3, hsa-mir-578, hsa-mir-4727, hsa-mir-711, hsa-mir-3161, hsa-mir-4679-1, hsa-mir-4635, hsa-mir-27a, hsa-mir-4759, hsa-mir-6760, hsa-mir-548a-3, hsa-mir-3667, hsa-mir-126, hsa-mir-759, hsa-mir-3652, hsa-mir-320b-1, hsa-mir-6844, hsa-mir-548t, hsa-mir-454, hsa-mir-5090, hsa-mir-937, hsa-mir-7153, hsa-mir-6879, hsa-mir-424,
hsa-mir-1976, hsa-mir-33b, hsa-mir-592, hsa-mir-6818, hsa-mir-26a-2, hsa-mir-5088, hsa-mir-5192, hsa-mir-1234, hsa-mir-3199-2, hsa-mir-3908, hsa-mir-6872, hsa-mir-6750, hsa-mir-6755, hsa-mir-4436b-1, hsa-mir-874, hsa-mir-675, hsa-mir-5582, hsa-mir-6856, hsa-mir-1537, hsa-mir-607, hsa-mir-4796, hsa-mir-4767, hsa-let-7d, hsa-mir-574, hsa-mir-6881,
hsa-mir-6880, hsa-mir-2861, hsa-mir-1256, hsa-mir-1266, hsa-mir-551b, hsa-mir-1226, hsa-mir-3164, hsa-mir-139, hsa-mir-576, hsa-mir-3198-2, hsa-mir-10393, hsa-mir-3194, hsa-mir-3064, hsa-mir-1206, hsa-mir-183, hsa-mir-7-3, hsa-mir-6835, hsa-mir-30e, hsa-mir-450b, hsa-mir-181d, hsa-mir-8083, hsa-mir-26a-1, hsa-mir-628, hsa-mir-5699, hsa-mir-4797,
hsa-mir-4801, hsa-mir-3622b, hsa-mir-12122, hsa-mir-1302-5, hsa-mir-4710, hsa-mir-4690, hsa-mir-4695, hsa-mir-4674, hsa-mir-3126, hsa-mir-4438, hsa-mir-4435-1, hsa-mir-6792, hsa-mir-548an, hsa-mir-1306, hsa-mir-6791, hsa-mir-7848, hsa-mir-4292, hsa-mir-548c, hsa-mir-6774, hsa-mir-4699, hsa-mir-4680, hsa-mir-16-1, hsa-mir-624, hsa-mir-27b, hsa-mir-6843,
hsa-mir-3120, hsa-mir-4296, hsa-mir-3614, hsa-mir-640, hsa-mir-503, hsa-mir-662, hsa-mir-3928, hsa-mir-10523, hsa-mir-6793, hsa-mir-1292, hsa-mir-762, hsa-mir-330, hsa-mir-1237, hsa-mir-3677, hsa-mir-580, hsa-mir-7106, hsa-mir-548j, hsa-mir-3651, hsa-mir-3196, hsa-mir-6877, hsa-mir-608, hsa-mir-548n, hsa-mir-5690, hsa-mir-1469, hsa-mir-3714,
hsa-mir-6754, hsa-mir-6871, hsa-mir-4506, hsa-mir-620, hsa-mir-656, hsa-mir-128-1, hsa-mir-562, hsa-mir-1294, hsa-mir-190a, hsa-mir-6803, hsa-mir-4519, hsa-mir-6813, hsa-mir-6764, hsa-mir-301a, hsa-mir-4679-2, hsa-mir-6775, hsa-let-7f-1, hsa-mir-1539, hsa-mir-8062, hsa-mir-4480, hsa-mir-4667, hsa-mir-6516, hsa-mir-6765, hsa-mir-1271, hsa-mir-5187,
hsa-mir-4799, hsa-mir-613, hsa-mir-6716, hsa-mir-3611, hsa-mir-4745, hsa-mir-6768, hsa-mir-29b-2, hsa-mir-548ac, hsa-mir-541, hsa-mir-4258, hsa-mir-6867, hsa-mir-648, hsa-mir-1253, hsa-mir-449c, hsa-mir-638, hsa-mir-3132, hsa-mir-1203, hsa-mir-6795, hsa-mir-941-2, hsa-mir-567, hsa-mir-145, hsa-mir-3978, hsa-mir-181c, hsa-mir-99b

microRNA set: TFAP2A
